GO term: ectoderm development
Species: Rattus norvegicus
Database: Gene Ontology annotations
Description: The process whose specific outcome is the progression of the ectoderm over time, from its formation to the mature structure. In animal embryos, the ectoderm is the outer germ layer of the embryo, formed during gastrulation.
Identifier: GO:0007398
Parent terms: is a tissue development; is a animal gross anatomical part developmental process
Child terms with annotated genes: ectoderm formation (5); ectodermal cell differentiation (8)
Aspect: biological process
Evidence codes: IEA electronic annotation; ISO sequence orthology

Genes annotated directly (1):
- Smurf1 (SMAD specific E3 ubiquitin protein ligase 1): involved in, IEA

Genes annotated directly: acts upstream of or within, ISO (10):
Bmpr1a, Ctnnb1, Elf5, Epb41l5, Grhl3, Hesx1, L3mbtl2, Nf2, Shh, Zbtb17

Further genes annotated to more specific terms (9):
- Vps52 (VPS52 subunit of GARP complex)
- Ets2 (ETS proto-oncogene 2, transcription factor)
- Erf (Ets2 repressor factor)
- Itgam (integrin subunit alpha M)
- Mir145 (microRNA 145)
- Itga6 (integrin subunit alpha 6)
- Foxa2 (forkhead box A2)
- Lhx1 (LIM homeobox 1)
- Pou5f1 (POU class 5 homeobox 1)
